# equilibrioception

Organism: Homo sapiens
Source: Harmonizome dataset GO Biological Process Annotations 2023
Set type: biological process
Association: gene-biological process associations from curated gene annotations
Measurement: association by literature curation

The series of events required for an organism to receive an orientational stimulus, convert it to a molecular signal, and recognize and characterize the signal. Equilibrioception refers to a combination of processes by which an organism can perceive its orientation with respect to gravity. In animals, stimuli come from labyrinth system of the inner ears, monitoring the direction of motion; visual stimuli, with information on orientation and motion; pressure receptors, which tell the organism which body surfaces are in contact with the ground; and proprioceptive cues, which report which parts of the body are in motion. (Gene Ontology, GO_0050957)

Genes (6):
CDH23, CLRN1, MYO7A, PCDH15, USH1C, USH1G

Link: http://amigo.geneontology.org/amigo/term/GO_0050957
